Organism: Sus scrofa
Source: TISSUES (Jensen lab), experiments channel; confidence from 1 to 5 (part 2 of 3)
Aspect: BrendaTissueOBO

Genes annotated directly: confidence 0, Array, continued:
SLC36A4 SLC37A1 SLC38A10 SLC3A1 SLC44A3 SLC45A1 SLC45A2 SLC45A4 SLC46A2 SLC46A3 SLC47A2 SLC49A3 SLC4A1AP SLC52A2 SLC52A3 SLC5A2 SLC5A4 SLC5A6 SLC66A1 SLC66A2 SLC66A3 SLC68A1 SLC75A1 SLC7A10 SLC7A2
SLC8A2 SLC8A3 SLC9A2 SLC9A7 SLC9B2 SLCO2B1 SLCO5A1 SLFNL1 SLITRK5 SLITRK6 SLPI SLTM SLU7 SLX4 SMAD6 SMAD7 SMARCA1 SMARCD2 SMARCE1 SMC1A SMC6 SMG5 SMG6 SMIM19 SMN1
SMPD1 SMPD2 SMPD3 SMPDL3A SMS SMUG1 SMURF1 SMYD5 SNAP29 SNAP91 SNAPC1 SNAPC3 SNED1 SNPH SNRNP48 SNRPA1 SNRPC SNRPE SNUPN SNX11 SNX14 SNX2 SNX20 SNX21 SNX25
SNX31 SOAT1 SOCS4 SOCS6 SOCS7 SOD2 SOHLH1 SORBS3 SORCS3 SORL1 SOST SOSTDC1 SOWAHB SOX11 SOX21 SP6 SP7 SP9 SPACA4 SPACA9 SPAG16 SPAG5 SPAG8 SPART SPATA13
SPATA17 SPATA20 SPATA3 SPATA6 SPCS1 SPEF2 SPHK1 SPICE1 SPMI SPNS1 SPNS3 SPOCK1 SPOCK2 SPRTN SPRY2 SPRY4 SPRYD3 SPRYD4 SPRYD7 SPSB3 SPSB4 SPTA1 SPTB SPTLC1 SRCIN1
SRD5A1 SREK1IP1 SRGAP1 SRM SRP54 SRPK2 SRPX2 SRRD SRSF12 SRXN1 SS18L2 ssc-miR-155-3p ssc-miR-19b ssc-miR-2366 ssc-miR-28-5p ssc-miR-365-3p SSR4 SSRP1 SSTR1 SSU72 SSX2IP ST14 ST3GAL4 ST3GAL5 ST6GAL2
ST6GALNAC1 ST6GALNAC5 ST6GALNAC6 ST8SIA2 STAG3 STAMBP STARD10 STARD13 STARD7 STBD1 STC1 STC2 STEAP1 STEAP3 STEAP4 STIM2 STING1 STIP1 STK10 STK16 STK25 STK26 STK32A STK32C STK33
STK40 STMN2 STOML2 STON2 STRA8 STRADA STRBP STRIP1 STRIP2 STS-2 STUB1 STX12 STX18 STX1A STX6 STXBP5 STYK1 STYX SUCLA2 SUGCT SUGP2 SULT4A1 SUMF1 SUMF2 SUMO3
SUN1 SUPT6H SUSD3 SUSD4 SUV39H1 SVOP SYBU SYCE2 SYMPK SYN1 SYNC SYNDIG1 SYNDIG1L SYNGR3 SYNJ1 SYNJ2 SYNM SYPL2 SYT1 SYT11 SYT13 SYT9 SYTL1 SYTL5 TAB1
TAC4 TACO1 TADA1 TAF10 TAF11 TAF12 TAF1A TAF1B TAF3 TAF4B TAF6L TAF8 TAFA3 TAMALIN TAMM41 TANGO2 TAPT1 TARBP2 TARDBP TAS2R9 TASOR2 TATDN3 TAX1BP3 TBATA TBC1D10A
TBC1D12 TBC1D14 TBC1D15 TBC1D16 TBC1D17 TBC1D19 TBC1D20 TBC1D22B TBC1D30 TBC1D31 TBC1D8 TBCB TBCCD1 TBCE TBCK TBPL1 TBX18 TBX19 TBX5 TCAP TCEA1 TCEAL4 TCERG1 TCF15 TCF21
TCF23 TCF7L1 TCFL5 TCHHL1 TCHP TCP11L2 TCTN2 TCTN3 TDP2 TDRD1 TDRD12 TDRKH TEAD3 TEC TELO2 TERF1 TERF2IP TES TESK2 TESPA1 TEX10 TEX14 TEX2 TEX9 TFAM
TFAP2A TFE3 TFEB TFIP11 TFPI TFPI2 TFR2 TGDS TGFB1 TGM3 TGS1 THAP12 THAP3 THAP4 THAP5 THAP7 THEMIS2 THG1L THNSL2 THOC6 THOC7 THSD1 THTPA THUMPD2 THUMPD3
THYN1 TIAM1 TIAM2 TIFA TIMM10B TIMM21 TIMM22 TIMM29 TIMM8B TINAGL1 TIPE3 TIPIN TIPRL TJAP1 TJP2 TKTL2 TLCD3B TLDC2 TLE3 TLK2 TLL1 TLN2 TLNRD1 TLR8 TLR9
TM4SF18 TM6SF1 TMC4 TMCC1 TMCC2 TMED5 TMEM100 TMEM102 TMEM106A TMEM107 TMEM109 TMEM115 TMEM117 TMEM126B TMEM128 TMEM129 TMEM132B TMEM139 TMEM140 TMEM145 TMEM150C TMEM158 TMEM160 TMEM168 TMEM170B
TMEM176B TMEM178A TMEM183A TMEM184C TMEM192 TMEM196 TMEM198 TMEM200A TMEM201 TMEM204 TMEM222 TMEM229B TMEM230 TMEM234 TMEM236 TMEM237 TMEM239 TMEM243 TMEM25 TMEM255B TMEM26 TMEM266 TMEM40 TMEM42 TMEM44
TMEM51 TMEM52 TMEM62 TMEM63C TMEM65 TMEM70 TMEM79 TMEM8B TMLHE TMOD2 TMPRSS4 TMPRSS6 TMTC4 TMUB2 TNFAIP8 TNFRSF19 TNFRSF1A TNFRSF4 TNFSF15 TNIP3 TNK2 TNN TNNI1 TNNT2 TNPO2
TNS2 TNS4 TOMM20L TOMM40 TOMM7 TOPORS TOR1AIP2 TOR2A TOR4A TOX3 TP53 TP53BP2 TP53I13 TP53RK TP63 TPBG TPK1 TPMT TPRG1L TPST2 TPT1 TRABD TRAF2 TRAF3 TRAF4
TRAF7 TRAFD1 TRAIP TRAP1 TRAPPC11 TRAPPC13 TRAPPC14 TRAPPC2B TRAT1 TREM2 TREX2 TRH TRHDE TRIB1 TRIM14 TRIM15 TRIM21 TRIM24 TRIM25 TRIM26 TRIM29 TRIM3 TRIM35 TRIM4 TRIM41
TRIM62 TRIM65 TRIM68 TRIM7 TRIM72 TRIP11 TRMT13 TRMT2B TRMT9B TRNAU1AP TRNT1 TRPC4 TRPM6 TRPM8 TRPV4 TRPV5 TRUB2 TSC2 TSFM TSNAX TSPAN12 TSPAN13 TSPAN6 TSPAN7 TSPAN9
TSPO TSPO2 TSR2 TSR3 TSSK4 TST TSTD1 TSTD2 TTBK2 TTC1 TTC21B TTC22 TTC23 TTC24 TTC29 TTC38 TTC39B TTC39C TTC4 TTC5 TTC7A TTC9 TTC9B TTF1 TTF2
TTI1 TTI2 TTLL12 TTLL7 TTPAL TTR TTYH2 TUBA8 TUBB1 TUBB2B TUBE1 TUBGCP2 TUBGCP3 TUBGCP4 TUBGCP5 TUBGCP6 TUFM TUFT1 TULP3 TUSC1 TXLNG TXNRD2 TXNRD3 TYMS U2AF1L4
UACA UBA6 UBA7 UBASH3B UBE2B UBE2D4 UBE2G2 UBE2O UBE2QL1 UBE2T UBQLN4 UBR3 UBR7 UBTD1 UBTF UBXN10 UBXN2A UBXN8 UCK1 UCP2 UCP3 UFC1 UFD1 UFM1 UGGT2
UIMC1 ULK2 UNC119 UNC13B UNC13D UNC45A UNC50 UNC5A UNC5D UNC80 UNCX UNKL UPB1 UPF2 UPK1B UPK2 UPRT UPTI UQCRFS1 URB2 URM1 UROD USB1 USF2 USP1
USP10 USP11 USP13 USP19 USP21 USP28 USP35 USP36 USP47 USP5 USP54 USP6NL UTF1 UTP11 UTP14A UTP18 UTP20 UTP25 UTP3 UTS2 VAMP1 VANGL1 VANGL2 VARS2 VASH2
VAT1L VCF1 VDR VEGFC VENTX VGLL4 VILL VIPAS39 VIPR1 VIT VLDLR VMA12 VMO1 VPS11 VPS13A VPS16 VPS26C VPS33A VPS37A VPS37D VPS52 VPS54 VPS8 VRK1 VRK3
VSTM2A VSX2 VTI1B VWA2 VWA5A VXN WAP WASF3 WASHC1 WDCP WDFY4 WDHD1 WDR11 WDR12 WDR25 WDR27 WDR3 WDR38 WDR4 WDR45 WDR46 WDR48 WDR54 WDR6 WDR62
WDR76 WDR90 WDR91 WEE2 WFDC1 WFDC3 WFDC5 WFIKKN2 WHAMM WHRN WIPF3 WIPI1 WIPI2 WNK3 WNT1 WNT10B WNT2 WNT2B WNT4 WNT5B WNT7A WNT9B WRAP53 WRAP73 WRNIP1
WSCD2 WWC1 WWC2 XIRP2 XKR4 XKRX XPO4 XPR1 XRCC1 XRCC3 XRCC6 XRRA1 YBX2 YDJC YKT6 YLPM1 ZAN ZBTB1 ZBTB18 ZBTB2 ZBTB26 ZBTB33 ZBTB35 ZBTB37 ZBTB6
ZBTB7B ZBTB8A ZC2HC1A ZC3H12B ZC3H12C ZC3H12D ZC3H3 ZC3H4 ZC3H6 ZC3HC1 ZCCHC4 ZDBF2 ZDHHC1 ZDHHC14 ZDHHC15 ZDHHC18 ZDHHC2 ZDHHC23 ZDHHC7 ZEB1 ZER1 ZFAND2A ZFP1 ZFP30 ZFP92
ZFYVE26 ZFYVE27 ZFYVE9 ZGPAT ZIC1 ZIC3 ZKSCAN4 ZMAT3 ZMAT4 ZMAT5 ZMPSTE24 ZMYM5 ZNF134 ZNF143 ZNF174 ZNF18 ZNF182 ZNF184 ZNF2 ZNF205 ZNF213 ZNF215 ZNF23 ZNF239 ZNF250
ZNF26 ZNF268 ZNF274 ZNF276 ZNF277 ZNF280B ZNF287 ZNF326 ZNF335 ZNF34 ZNF346 ZNF365 ZNF385A ZNF385B ZNF395 ZNF428 ZNF438 ZNF449 ZNF45 ZNF451 ZNF467 ZNF48 ZNF512 ZNF536 ZNF541
ZNF576 ZNF582 ZNF606 ZNF613 ZNF629 ZNF648 ZNF655 ZNF662 ZNF671 ZNF674 ZNF684 ZNF687 ZNF689 ZNF697 ZNF7 ZNF711 ZNF740 ZNF76 ZNF770 ZNF777 ZNF787 ZNF79 ZNF792 ZNF830 ZNF831
ZNF839 ZPR1 ZSCAN12 ZSWIM6 ZSWIM8 ZW10 ZWILCH

Genes annotated directly: confidence 1, Array (4066):
NBEAL2, RNGTT, PANK2, SMNDC1, ALX1, CP, ZNF703, NCL, NXT2, USP15, C5orf51, A0A286ZS34_PIG, MBP, MIR105-1, ATP6V0C, FST, ARHGEF3, COX5A, H2AC12, BNC2, FYTTD1, GRAMD2A, TLE4, CDC26, IAH1,
THSD7A, PLPP2, NCOA3, LOC100515348, SDC2, TNPO1, LCAT, CYP3A22, PSMC1, LOC102164547, DGKA, PDE5A, MAPKAPK2, EBF2, LMBR1, AHCYL2, CALCOCO2, GPBP1L1, PI4KB, ITGA11, HLF, DNAJA4, CRYAB, PPIG, BCAT1,
AGK, CTF1, VDAC3, ANO10, FBLN2, GINM1, MAP4K3, SGCA, STAT5A, RAB9A, PLPBP, NOL11, HDHD2, ANXA1, AGR2, IRF9, CRAMP1, EGFL6, NAALADL2, FBXL19, STRN4, CSRP2, PCIF1, OSTF1, CFAP70,
LOC100154042, TTLL1, TMEM191C, ACTR3, SUPT4H1, NPPC, MAGI3, HSD17B4, POLR2M, FOXP3, TM2D2, MIR23A, PDLIM5, TMPRSS11D, MECOM, USP12, SCRN2, PLEKHS1, SIX2, ST13, PAFAH2, ARL6IP1, HNRNPAB, CNOT8, ATF6,
HMGCS1, LOC100154179, PTDSS1, GMFB, GPRC5C, REXO5, TTLL3, PRR30, SMTN, ATP5F1A, ATP1A4, OAT, BRICD5, ELP2, LOC102167001, INPP4B, SLC9A9, COQ4, TCEANC, LSM6, MYO1E, ADCY9, ADGRL1, FCN1, ACOX1,
MIR107, ssc-miR-1249, ZDHHC16, SH3YL1, SLC25A24, BCL11B, VTN, ATG5, GLIS3, CYGB, TM4SF1, KRT15, LZIC, ST6GALNAC2, MYB, COG7, FGFBP1, PLPP5, HSPB8, CD69, PEX5, TM9SF2, ANGPTL1, ABCC10, SP3,
PSKH1, TM7SF3, HR, I3L9Z6_PIG, PDCD4, ACSS3, USP25, SCARF2, SAMD8, ITGB1, RFX1, CEBPG, FCN2, LOC100154757, CHODL, EMILIN3, MYBL1, ADGRL2, PRKCH, CYSRT1, TTC31, LDLRAD3, KLF13, SHOC2, WBP1,
BRI3BP, OGT, CASTOR1, A0A287B5Q2_PIG, TPR, MKKS, DR1, TRIM8, ZNF75D, PACSIN1, MAML2, HYCC2, RAB11A, EPHA4, ZNF518B, BNIP1, TRRAP, NMD3, KATNA1, BSCL2, ZNF423, PCNX4, PODXL, CHUK, ANKRD40,
MRTFA, SYT12, FXYD5, PTGFRN, SHC1, SIM2, MBTD1, PRNP, GALNT1, GK, ANAPC13, OSMR, CNTLN, GTF3C4, PTPN11, ASPNAT, RNF224, SLC5A9, TPM2, ATRAID, RND3, MN1, ATRX, TCN2, ECE1,
SSR1, TATDN2, ETFA, MOSPD1, TXNL1, LOC102161654, CIDEB, SEMA5A, ATP5PB, HNRNPC, HSPH1, NIT1, RCSD1, UBL7, ARHGEF25, ARHGEF12, TCP1, TLCD3A, CAMK2G, EZH1, CAMKK2, UBR2, HMGB1, DNTTIP2, NAA10,
TRMT112, TMEM259, CDC42BPA, MPHOSPH9, BTD, ACP2, UHMK1, CCN3, ARSJ, SMYD2, IDO1, SEPTIN5, NT5DC2, ZCCHC17, CCDC14, SLIRP, ssc-miR-92a, TFF2, TBC1D5, LOC100522887, GOLGA1, MIR7-2, SLC9A8, LRRN4, UQCR10,
NRF1, BCL2L1, TKT, FCHO2, IGSF3, MME, IDH3B, MTHFD2L, MRPS2, CACNG4, PFKL, HSD11B1, SUPT3H, TAF4, RIF1, NOVA2, HIC2, TRAPPC6B, PEG3, DIXDC1, FRZB, PLEKHM2, ECM1, ATAD1, RHOQ,
RHBDF1, DAGLA, ORAI3, P3H3, LDB1, KMT2C, VEGFA, NFKBIZ, ZNF572, SIDT1, TRDMT1, KCNK1, GLRX5, RPL27A, SLIT3, ADH5, HEPACAM2, ZNF385D, NAAA, EDNRA, LGALS3, CNOT3, SFT2D1, SLC10A7, SETX,
JPT2, ADCK5, PLXDC1, RIN3, ASAP2, IGF2BP2, ROBO1, AEBP2, NAMPT, IVD, LRRC58, RWDD2A, VIL1, TEAD4, MXI1, ANKRD44, PGM2L1, RAB36, DCT, BMP2K, BCAT2, RUNX1, NEDD1, DENND5A, PFAS,
TMEM106B, TVP23C, DIO2, RABAC1, SLCO3A1, OLFML2A, LOC100515837, SIGIRR, CNOT6L, SSPN, YPEL1, DACT1, OGFOD2, PCGF2, TAPBPL, RECQL5, ATAD2B, LOC100510975, ADAM12, TNIP1, ARPC1B, YAP1, TRAPPC9, RHOB, CHIC2,
AAK1, POLR3D, ANAPC16, FGD1, CDC20B, ZFAND3, NDUFS2, CEP164, MED12L, CCDC127, CILK1, CD34, SPTLC3, CYFIP2, INTS3, BMPER, PEA15, CDS1, GORASP1, DDX1, VHL, KATNIP, K7GNK3_PIG, H2AC21, CD276,
UPP1, PRKAG1, RNF152, SYNGR1, GTF2IRD1, DXO, KLHL42, HSD17B10, SERPINA1, ABCF3, CHD8, AHCY, ACP5, ADGRG1, FAM53B, SLC1A3, BAIAP2, CARM1, ZKSCAN1, DELE1, PGM1, MRPS21, UQCC2, SLC30A7, VSIR,
TMTC3, TGFBRAP1, STAM, MUC20, SETD7, STAT5B, MRC1, ARFGEF3, RASGRP1, NLK, UBXN7, WARS1, PLSCR4, TLE1, TRIM47, TGFB2, GARS1, ECE2, EEF1D, CYRIA, SPON1, NAB2, PPP4R2, SEC11A, TMCC3,
CDK10, P3H1, BAIAP2L2, ILDR1, MERTK, AGFG1, CASP3, ZNF507, TRIM33, SRSF1, MRRF, FBXO8, HOXA4, COPB2, C5orf24, APCDD1L, FARSB, PREP, STXBP1, C20orf194, SPO11, TACSTD2, LAMA3, ACVR1, APOA4,
DAG1, HYOU1, ZNF281, ASXL2, MYD88, CALCRL, PGRMC1, GNL2, CH25H, F8A1, SNTB2, NCCRP1, F1RHI4_PIG, SH3D19, WNK2, RGL1, RHNO1, DBT, ORMDL3, TADA2A, FOXA1, ZMYM2, GLIS2, CPT1B, PDE6D,
PAFAH1B2, ANKRD10, PLXNA1, LAMB1, CHST3, DNAJC1, PI4K2A, GRSF1, VKORC1L1, ARG2, BNIP3, PGM5, ELF4, BCL6B, SMIM11, SNX29, FKBP5, FHL3, MARK4, CENPM, RRP15, ENAH, PSMB7, CDK16, GPR180,
ANGEL1, PRR13, ZYG11B, DIAPH2, TMEM68, SYNPO2, GSK3A, PARP4, PPCS, ENTREP1, SLC25A11, JARID2, ITGA2, PRKD1, ITGA1, MTR, IKZF2, SP1, VIPR2, GSTA4, RBBP5, PIGO, MIR338, PABIR2, SLC25A38,
CPD, HBS1L, CD84, DLL1, RPL24, GIT2, MIR185, ZNF329, MIR324, GPR137B, NEDD9, ATP7A, SLC60A1, TXNDC11, MBD2, RLIM, MYSM1, EPC2, KCTD2, LOC100736566, STK35, ZCCHC2, PTPN9, EIF4EBP1, KCTD20,
FUT2, AP2M1, DCAF6, TYSND1, PDGFC, AKTIP, HECA, EPHA5, MANEA, MXD4, AGT, TCTN1, PYGO1, ADORA1, SDK1, MYCBP2, NCOR2, SEC23A, ILRUN, DST, ZZZ3, WWP1, COL21A1, ADGRG6, TNRC6A,
FDFT1, P2RY12, VPS4B, GULP1, ITPR3, ARIH2, TSC22D2, RBL2, ASXL1, FAM168A, PTEN, OXR1, ANKFY1, VAPA, DDX28, SZRD1, SFMBT2, TMEM203, NUS1, CRYL1, ELOB, RIOK3, CTSS, AHR, XPO5,
TRIAP1, MEDAG, PITPNM2, CEP85, PPIL4, RASGRP3, SSBP4, NOM1, AMZ2, GPHN, NUP50, ADAMTS10, SCPEP1, AGO4, JTB, TMEM209, TMEM63A, HADH, AVPI1, CD79A, ZNF445, ATP5F1E, TBX3, NAA35, ADO,
CAMSAP2, SLC6A17, LRRK1, GAMT, PRKAR2B, TRADD, DMXL2, EHF, TMEM231, EFR3A, CDC7, CD2, TMCO1, ACTC1, SFXN3, TFB1M, KCTD3, GPRIN1, CREBRF, QRICH1, ARHGAP29, ZNF800, CNOT9, POLH, FAM174B,
ATG13, SLC25A29, RIT1, NCBP1, PSEN1, GPS2, GABARAPL2, BACE1, CENPW, GLS, LYST, LYN, CACHD1, GPAA1, LRPPRC, MIR130B, SEC16B, GPSM3, CD44, CAPN15, EYA2, ADAMTS12, LOC100522569, APH1B, ERG,
METTL3, MYO9A, F1S4M2_PIG, TULP4, CDC73, MYLK, HNF4A, ENO1, GHITM, MAPK8, PIGA, LIMK2, TFPT, UAP1, TRUB1, OR51E1, ZXDC, YIPF2, MIR149, SMARCA4, SLC2A4, IPO5, SEC14L1, ATP11C, POMT1,
P2RX2, CD58, PDE1A, CMIP, NKAPD1, GUSB, LSM1, FRMD4B, NDUFS4, PLCB1, MAP4K4, ESYT1, CHMP3, VPS35L, UBE2J1, FAM120A, FCGR2B, LOC110258323, SRCAP, KIZ, EML4, EGLN3, PDK3, CCDC6, EGFL8,
CLK2, CATSPER2, HEATR5B, ZNF292, COX6B1, CRAT, RELL1, SYF2, MIEN1, JAK2, CLNS1A, LYPLA1, P4HA2, B4GALNT2, RETSAT, NOVA1, IKBKE, THOC1, SRBD1, MAPRE1, COL22A1, PTPN21, PUM1, GPT2, NSDHL,
KAT6B, GGA1, DUOX1, UQCRC1, DHX15, PIP5K1A, MCM2, AOPEP, CDC27, KCTD9, EXOSC9, SMAP1, LRRC8A, KITLG, NRK, RABGAP1L, DENND1A, CLEC16A, DEK, DHX57, GCNT3, PLA2G2C, ACP1, SLC71A1, ABCA7,
TAP1, BLNK, NACC1, SACK1A, CDKN1B, GLCCI1, IRAK1, NFKBIA, MBIP, CCNT1, MEX3A, RIC3, C1QL4, ND6, SNORC, NRM, LOC100622780, ATRNL1, HEXA, LRRC45, UBA5, PSMD7, SEC22C, MIR935, PPP1R15B,
EIF4A3, IDH3G, RANGAP1, ATG7, SPRY1, PCBP4, RSPRY1, PSMD12, PRSS36, PCNA, ENTPD6, FAM76A, TMEM260, NCSTN, LHFPL4, CDK19, IST1, INVS, LAPTM4B, LAMTOR1, GLIPR2, NDUFV2, ARHGEF26, KRAS, CNTFR,
IRAG1, TRMT2A, SLC26A1, MGRN1, AKAP11, ARHGAP32, PGD, NTAN1, SLC9A1, RPP21, MRPL48, CCNY, TWSG1, AHCTF1, SENP5, FANK1, STAU1, PGAM1, ITGA5, SEM1, PARP8, ZBTB38, CAPN5, MESD, GLYR1,
COX7C, RIDA, DPAGT1, PEX19, RPE, CCDC88A, MPPE1, KANSL1, CD63, DLC1, PRPS1, DCAF8, BOD1L1, OGFRL1, TOX, RBPJ, KCNC2, ZNF664, KMT2D, HSPD1, LOC100521688, CTSV, ACO2, PYGB, ssc-miR-139-5p,
DUSP11, PPFIBP1, HAND2, SNX7, IYD, LRCH3, CTDSP2, ARID5B, JAM2, TM4SF20, TLK1, CLCF1, CWC25, RBM26, IRAK2, LOC100624152, TENM3, NELFE, MTMR2, ZFAND5, AMFR, BANK1, SSB, TMEM54, MIR182,
SLC22A17, SMPD4, PANK3, SLC35E3, ICE1, PDXK, COG1, OSTC, NDUFA9, EPB41L2, MMP15, CHIC1, AUP1, LOC100524508, XIAP, CNOT11, PAQR6, RPS25, CLTC, FOXP4, CCHCR1, MED17, SRPK1, CHCHD2, PRKAR1A,
SLC25A36, NEK7, NIF3L1, I3LLG5_PIG, TMED3, SUCO, CKMT1A, DIABLO, RPL39, PLEKHF1, GPANK1, RUVBL1, CD36, CCNB1, SLC30A1, PSMB3, TMA7, CTPS2, GNL3L, MBNL3, ADGB, CES1, GRIPAP1, LOC100522225, EIF3J,
E2F4, CKB, GAN, TRAPPC4, ADAM22, MKNK1, CLDN17, MYL9, MPDU1, ABI2, SNRPA, GTF2I, CLMN, NDUFS7, FAM3C, TSPAN14, KALRN, CD59, GOLM2, GASK1A, POPDC2, GAS2, TMEM167B, TRANK1, EHD1,
RBM48, PAK6, OR13G1, XPNPEP1, ATF2, DGCR2, SSTR5, PIK3R5, RNASET2, GPR155, TMEM245, CEP350, POLR3K, SLC8B1, RNF13, ANKRD13A, CRBN, MEGF9, CD68, SPATS2L, FAF1, PPHLN1, DPCD, ANK2, ARHGDIB,
RAPH1, TMX1, QDPR, MOB1B, SMYD1, CCNL2, PHACTR2, CHURC1, NHEJ1, SCNN1A, LSM2, PI4KA, UFL1, CA11, NR1I2, DHX16, ZMIZ2, DNAJC8, HOXB3, FBXO28, SOD3, LSMEM2, PRP4K, GATM, RPL32,
ERO1A, VTA1, CAMK2D, PPIL2, CD1D, RTF1, DOK5, NUBP1, BABAM1, PGS1, PTPRK, DTD1, PPM1F, PIGN, ATL2, WRN, UBE2A, SLC28A3, COQ6, PLXNA4, PCLAF, NEK9, RFC3, EMG1, ZHX1,
B4GALT5, DEF8, CALD1, KLF9, ARAF, SPOCK3, SERBP1, NUP205, C1orf131, MPDZ, EFNA1, PITPNB, C7orf25, EPS8, VGLL3, ELF3, RAMP2, ECI2, KIFAP3, LATS1, XKR6, ACOT9, RCOR1, ANO6, HIBADH,
ZBTB41, GHRHR, A0A5G2QED1_PIG, PHLDA1, SESN1, NBL1, ATN1, POU6F1, SERTAD3, LRRFIP1, FLT1, TPPP, TMEM131, PDPR, SPECC1L, CFAP58, PPP1R3C, EEF2, MED14, PTPN1, DMTF1, CABLES1, CDKN2B, RERE, OAS1,
CHPF2, RETREG2, MFGE8, ARL6IP5, TAOK3, SREBF2, TNXB, P4HA3, GAL3ST1, TNFRSF17, P3H2, SPOPL, FXR1, OSR1, MIR23B, XPO7, PUS1, MTCH1, NR2F2, PARP2, ZNRF3, AGAP1, SH3RF1, ZNF217, ASCC3,
RSC1A1, QPRT, SLC43A2, SELP, ERBB4, DLGAP4, C1QC, RNF40, GUCA2B, BFAR, SMO, HS6ST2, UNC5B, VNN2, TNRC6C, NCOA2, UBE3C, TAF5L, NDFIP1, LOC100524431, SCARA5, SH3PXD2A, SUCLG2, TSEN15, LBP,
AIF1, VAMP3, CYTH2, MIMS2, B3GALNT2, AFG2A, PCYOX1, ZC3HAV1, SLC7A7, A2M, SLC2A3, NIPSNAP3A, PARP16, CYP21A1, CLIC4, COPZ1, PERP, RNF149, RAB31, TRIM39, SRC, TM2D3, ATRN, LOC100521562, PTPRC,
MITF, MBTPS1, FUNDC2, GSG1L, LOC110255326, VEGFD, ZNF70, WDR86, SYAP1, RALGAPA1, ARSL, NSF, GPATCH2L, KLHL18, SCAI, BAZ1A, ACKR1, CSN3, CCT8, RNF41, ERLIN2, ARID1A, PLXNC1, KIAA1549, CLEC14A,
ODF2L, GLUD1, ZNF142, NIPBL, BTBD1, IL1R1, INTS12, CSDC2, TET3, CDCP1, DECR1, MRTFB, ST7L, TMEM181, UNK, UGGT1, FGF23, GABRE, CCAR1, MTFR1L, CEP68, ADAMTSL1, BCL6, TBC1D9, NDRG1,
MMUT, TTC9C, LSG1, ANKH, NOTCH4, PAX2, ENOPH1, ARMCX2, CCNDBP1, BICRAL, FHIP1B, USF1, RCL1, CDK20, GRIN2C, BRCA1, SLC16A5, PDE4B, CUX2, DACT2, RAB6A, RGS6, CFAP65, SSR3, ADAMTS2,
LMAN1, CC2D2A, DTNB, HOPX, TC2N, CD37, DNHD1, SNX5, BIN1, AFF4, CLDN3, HIP1R, SLC39A9, TIAL1, SPRED3, RTN4R, WDR35, F8, RNF139, SMAD3, TMEM41A, CD209, MIA3, TREM1, ELAPOR1,
FLRT3, IFI44, GALT, CRB2, BRK1, FH, CHN2, TSPYL2, SEC63, FGR, TMBIM1, TTC28, CCSAP, NKD1, MTMR3, TEK, ENTPD7, MORF4L2, MAGI2, RPAP2, NOL3, GAB2, SRP9, ZBTB16, SDC3,
ISLR, SLC35A5, SPRED1, FAM204A, EPS15, CSNK2A2, ADAMTS3, NREP, PAPOLA, SEC61B, ZC3H14, ssc-miR-769-3p, HIF1AN, CCNH, PRKD3, AUTS2, ANAPC4, PARM1, KPNB1, OAF, NABP1, GNPTAB, MRPL52, KDM7A, ANAPC1,
ITGA9, ZRANB1, REST, SBNO1, TBXAS1, SAP30BP, ZBTB11, KLHDC10, RTTN, RTL6, MST1R, PLXNB3, OMD, KLF6, PSMA4, TAF15, MED12, FNBP1L, F2RL2, PDGFD, MTSS1, SERPINB1, PAFAH1B1, AP2A1, RELN,
LOC100521877, OTULINL, VAX1, PPARGC1A, IL4R, SGSH, ZNF384, ENDOD1, IPO9, SKIC2, NFYC, SEC61A1, SMCP, DOCK5, COG6, SENP1, CYLD, MAP3K3, RORA, FICD, STXBP3, FOXO4, HDAC7, PHKA2, KHNYN,
TSHZ1, EIF1, PPP1R12C, NUDT4, CAB39, CADPS2, PREB, ABTB3, WASL, ST6GALNAC4, LOC110258620, BRD10, STAG1, ERGIC3, NUDT21, STRADB, USP32, COL15A1, INO80, CLK1, ATP2B1, NGEF, MNAT1, ADAMTS5, DNAJB11,
ZNF106, RHOH, LOC102165849, CHMP5, ZNF706, LRRC1, HLCS, ssc-miR-296-5p, PPARD, CITED1, SLC11A1, HIVEP2, MSH4, RALB, TMEM170A, AARS1, SARAF, HS6ST1, ZBTB7C, NCEH1, WASF2, CUEDC2, ABCC5, MBD6, ANGPTL2,
SPINT1, SPOP, LOC100153205, SEC11C, OSBPL3, PRDM4, FBXO6, ZBTB43, RPL21, PGLYRP1, GORASP2, GCN1, ECH1, SPAG9, CRACD, PSMC5, HSPG2, STAT1, POLR2C, ZNF318, NFYB, MYOC, PABPN1, CTSO, UTP23,
SRGAP2, TRAK2, STK17B, LIFR, OFD1, HPS3, ATP6V0A2, NT5DC1, SLC39A11, BBC3, LOC102166678, LOC100525350, CYP2D6, CXCL16, EFTUD2, PPP6C, SP110, CCL24, BOD1, AFDN, TMC5, PRDX4, TRIT1, TBC1D22A, CLEC3B,
PPP1R10, KLHL22, FCF1, JPH4, GNG10, C1QTNF3, DNAJC13, VPS72, DECR2, STXBP6, TNFRSF11A, SOS2, MGMT, NEMF, LRRIQ4, SPTAN1, GNAI1, HMG20A, MMS19, KNG1, C2, CBL, FYRD1, IP6K1, PTGES2,
HIPK4, SETD5, CORO2B, TNPO3, RNF145, SRSF4, TRPS1, UVRAG, CYTH1, ATP5PO, RAE1, LOC100523079, CCL21, SH3BP5L, PNPLA2, A0A5G2QCF0_PIG, GAK, ATP13A3, BCL9, IGF2R, CNDP1, CPEB2, BTG3, ADD1, ASB1,
SLC8A1, FRMD4A, PHB1, RNF170, EXD2, NXN, DNMT3B, SUSD6, BTBD3, MARCHF6, DLAT, LRRC20, PPP1R7, HES7, UNC45B, RIPK3, SRSF10, CXXC1, NAXE, TFCP2L1, MPZL2, CCT5, DDX18, CRYZL1, DCTN5,
ASAH1, ARF6, CDK6, LEPROT, SP4, PLXND1, GLO1, ZMYM3, SNAP23, NDUFA12, IL17F, PIGU, TNMD, A0A5G2R0P8_PIG, TNFSF12, FOXI2, SOBP, ATP6V1E1, PLOD3, MIR181A-1, DPP7, MICAL3, BST1, SDE2, RAB40B,
PLEC, TLN1, GUCY1B1, CCDC186, CRLF3, SUPT7L, TIPARP, ISM1, NT5E, DPEP1, TRPC1, VEZT, MIR503, AGPAT4, CNOT2, CDC42SE1, SLC16A1, SET, VASH1, TMEM278, SYNGAP1, ATP2B4, ELF2, PDK1, FBH1,
NLRP12, ST7, MOSPD2, EXOSC6, WDR26, ZNF827, TANC2, LOC102158693, CSTF3, LOC100523244, HADHA, SPRED2, HRH4, TMEM255A, LZTS2, PPP4R3B, PUM2, ANKRD52, TOR1AIP1, MYEF2, CLASP2, GPC1, TMEM43, ZBTB39, PSMD1,
DPP6, AREL1, SENP3, TUB, CIC, TMEM214, IL2RG, SLC35A2, SLC25A35, DOCK7, AGPAT5, TNFRSF12A, USF3, USP4, TPX2, LRRK2, INPPL1, NUCB1, OXSR1, RHPN2, CZIB, YBX1, ssc-miR-199b-5p, ADAMTS13, ATP9A,
CA5B, MED1, MRPS10, TPPP3, RFC2, SLC2A10, SS18, STX2, YIPF1, BCAS1, NUAK1, RBM6, KLHDC3, GTF2A1, NEK4, CCDC97, RNF181, PIGC, EI24, PROCR, OR51E2, STX7, MBD5, TXNRD1, PSME4,
SCML1, IARS2, SLC15A2, REPS1, CITED2, KIAA0930, BPNT1, PYURF, TOP2A, ALG13, SLC5A1, TRIM23, XPC, UXS1, DSPP, ACVR2A, AAMP, OLFML2B, METTL25, CDK12, CHMP2B, COPG2, SUPV3L1, F13A1, TBC1D2B,
DUSP18, OSBPL6, UBTD2, RAB1A, VAMP2, TRAPPC2L, LOC100153468, PPM1A, MED6, TMX3, STK17A, NAP1L1, LMNA, SCAF11, MDN1, GPC3, LCP1, MAZ, ABCA9, REXO2, CERS5, DNM1, KYAT3, RAB14, SND1,
PFKFB3, C2CD2, KCMF1, IPO13, MAD2L1BP, GRAMD1A, C16orf58, ABCE1, RETREG3, HDAC5, UGP2, NCKAP5L, SLC16A10, MTARC1, RAB8B, MIR195, RPS6KC1, LIMD1, ELOA, ASH2L, PCSK7, PRPF6, BAG5, ATXN7, SPTLC2,
MAN2A2, RILPL1, HVCN1, COMMD4, MTHFR, BTBD7, ADAMTSL4, PRXL2C, BMP7, EMSY, TOMM20, LOC100152536, NKTR, ST6GAL1, FAM20B, CLPX, EHMT2, CCT2, USP8, TTLL10, CDK13, SGCE, RHOBTB1, LDLRAP1, PADI2,
ACER3, TMBIM4, KRT5, SYNE1, DENND2D, CREM, SLC19A1, HS2ST1, LGALS7, ADGRD1, VCAM1, SGPP1, IFT46, AHNAK2, TBC1D1, SRRT, GATAD2B, DLG1, EGLN1, MANBAL, COX15, IPO11, AMD1, UGCG, AFTPH,
IL13RA1, LOC100156664, KDM4C, LAMA4, DGCR8, NKX3-1, SSH3, ZFYVE21, TNFAIP3, DYNC2H1, RUFY2, EIF1AY, SYNE2, RIGI, VMP1, ALOX5, WWTR1, HDGFL3, LOC102162486, SUPT20H, PHF12, EPHB3, FZD7, ARL1, BTBD9,
LARP4, SLC39A14, PHC3, TOP1, GPX4, HSP90AA1, RINL, KDR, EMC4, RUNX1T1, WDR47, RPL13A, CEBPZ, COQ2, FHOD3, GIGYF1, PIK3AP1, ANKRD34C, SRP68, DRAXIN, VPS26A, LIPA, ITGB1BP1, SEL1L3, RXRB,
USO1, RNPS1, MAVS, MBOAT2, UBE4B, LXN, HERC1, NDUFB2, TMEM141, HERC2, POFUT4, KAT14, B4GALNT1, NAGK, PGAM2, WNK1, SNX13, ADAM9, ANKRD6, LRRC40, DICER1, CTIF, LOC100154182, ARL2, CNOT7,
ALCAM, REV3L, TOX4, ALPK1, RPLP1, KIT, LOC100511937, SRSF3, MGLL, SMC4, LONRF3, SRP72, PPP2R5C, KLHL28, RBM15, FOS, NDFIP2, RGS16, XPNPEP3, APMAP, TMEM41B, PHACTR3, LRIG1, CHCHD3, LTA,
FUS, EIF2B5, SLC30A5, C1orf198, PPP4R3A, EFEMP1, C16orf72, TOMM22, PTPN4, LUC7L, ENG, DPY30, TXNDC12, VPS41, FBXW5, TAX1BP1, POLR1D, SIN3A, LOC110257159, ATP8B2, RSPO3, FAM234B, DGKD, STK36, PTTG1IP,
THBS3, CCDC71L, TMEM98, TEX261, UBP1, TRAF1, BMP4, PPIF, GPR183, ERLEC1, BHLHE41, RRAS, C1orf21, NUP210, UBFD1, BMS1, DUSP16, BABAM2, CDC42EP3, PPP2R2A, ATP6V1B2, LOC100157955, ARHGAP17, ANXA8, KDM5C,
RNF2, WAPL, PHF2, ACTL6A, TSKU, WBP11, RPL10A, ZNF462, KIF13B, ZSCAN29, SRSF5, C1QTNF7, TRAPPC8, HNRNPD, SGMS1, TMEM248, SLC25A44, CDKN2A, CDK5RAP2, SDHA, SLC6A14, ENTPD1, PRELID3B, SPINT2, RTN4RL1,
ARPIN, PLBD2, RANBP1, NOP58, IREB2, TMEM127, C11orf52, TRARG1, ATP5MC3, HYI, BRD4, GAA, PLEKHM1, DDX3X, ASAP3, CTNS, NHS, SPG7, FBXW11, SETD2, TMTC2, RAB18, PEBP1, COPS3, SRSF7,
ITGA3, TRMT6, ABCA1, FAM177B, ENPP4, DAAM1, PECAM1, MANF, FIP1L1, TADA3, TUBG2, PDE8A, SLC2A12, TTYH3, NAPA, PRORP, LOC110258722, CAVIN2, KCNMA1, NCKAP1L, PDAP1, MAP3K1, STAB1, PKD2, ACBD3,
SBDS, EGFR, ATF3, TP53INP2, MSI2, WDR13, PDE3A, KCNN3, NFASC, ZBTB22, MECP2, EMCN, PTPN12, MINDY1, UTP4, POLR2A, METAP2, TXN2, MRC2, PRPF39, PXMP4, IKBIP, ZNF609, CHMP4B, NSUN7,
LOC110255360, USP30, NEO1, CD83, ALS2, PA2G4, ZFHX4, CHD2, UROS, ARK2C, RBBP7, ITIH5, DENND10, AMT, PTPRZ1, DIP2C, RNF217, UMPS, CD99L2, CREBBP, FBXL4, CLOCK, TBL2, ZZEF1, BCAS3,
MIER3, ADHFE1, GRB2, ATP9B, TNS1, SAR1A, PCNX1, TIMCC, PGAP6, LOC110258131, FADS6, MARCKS, SPP1, KERA, ZCCHC24, QTMAN, NNAT, SLC38A9, ANXA6, VTI1A, TNKS, PSMD3, CD3D, FBXO42, XRN2,
ALDH9A1, ZFP14, FUCA2, ENTPD5, LMO7, SRSF6, VSIG10, PHF19, RYR2, DAB1, HECTD1, LOC100737180, WTAP, A0A287AX26_PIG, PREX2, ZMIZ1, ZDHHC20, SLC9A6, CEP89, SLC6A6, NBN, ALG8, MGAT4A, ESYT2, PPM1B

Term: trachea
1: The cartilaginous and membranous tube descending from the larynx and branching into the right and left main bronchi. It is kept patent by a series of about twenty transverse horseshoe-shaped cartilages. Called also windpipe. 2: One of a system of minute tubes ramifying throughout the body of a terrestrial arthropod and delivering air to the tissues. Called also tracheal tubule.
Identifier: BTO:0001388
Parent terms: is a respiratory system
